GO term: acetyl-CoA metabolic process
Species: Candida parapsilosis CDC317
Database: Gene Ontology annotations
Description: The chemical reactions and pathways involving acetyl-CoA, a derivative of coenzyme A in which the sulfhydryl group is acetylated; it is a metabolite derived from several pathways (e.g. glycolysis, fatty acid oxidation, amino-acid catabolism) and is further metabolized by the tricarboxylic acid cycle. It is a key intermediate in lipid and terpenoid biosynthesis.
Identifier: GO:0006084
Synonyms: acetyl coenzyme A metabolic process; acetyl coenzyme A metabolism; acetyl-CoA metabolism
Parent terms: is a acyl-CoA metabolic process
Child terms with annotated genes: acetyl-CoA biosynthetic process (3); isopentenyl diphosphate biosynthetic process, mevalonate pathway (2)
Aspect: biological process
Evidence codes: IEA electronic annotation

Genes annotated directly (1):
- ERG13 (hydroxymethylglutaryl-CoA synthase): acts upstream of or within, IEA

Further genes annotated to more specific terms (5):
ACS1, ACS2, CPAR2_807090, HMG1, MVD
